Set: SKMEL28
Species: Homo sapiens
Database: Harmonizome dataset CCLE Cell Line Gene Mutation Profiles
Set type: cell line
Association: gene-cell line associations by mutation of gene in cell line
Measurement: gene mutation by hybrid capture sequencing

Genes (94):
ABCA3, ACACA, ADAM28, ADAMTS19, ADGRG4, AKAP12, ALDH7A1, ALPK1, APC, ARFGEF1, ARID1A, ASPH, ATP11A, AURKC, BCR, BLM, BRAF, CARS1, CDK4, CDKN2C, CHEK2, CLTCL1, CNTN6, CNTRL, CSMD3,
DST, DYRK1A, EDN1, EGFR, EP300, EPHA6, EPHA8, FLI1, FN1, GRIA3, GUCY2C, HDAC1, HEPH, HIF1A, HNF1A, HNRNPA2B1, ILK, ITPR2, JAK2, JAK3, KLK7, LRP1B, LRP2, MAF, MAML3,
MAP3K1, MAPK14, MAPKAPK3, MAPKBP1, MECOM, MOS, MPPED2, MYH11, NAV3, NCAM1, NEK3, NEK9, NLRP3, NR1H2, NRK, NUP210, OBSCN, P2RX7, PAK5, PAX3, PDE4DIP, PDZRN4, PIK3C2B, PIK3C2G, PKN2,
PRKCA, PRKDC, PTEN, PTPRU, RECQL4, RPS6KA5, SACS, SEPTIN9, SNRK, STK25, STK31, TLK1, TNFRSF1B, TP53, TRAF2, TSC1, TTN, UNC79, VEGFC
